Organism: Homo sapiens
Source: miEAA, miRTarBase mature

microRNAs (10):
- hsa-miR-1248
- hsa-miR-204-5p
- hsa-miR-211-5p
- hsa-miR-3688-3p
- hsa-miR-3978
- hsa-miR-5088-3p
- hsa-miR-548u
- hsa-miR-623
- hsa-miR-7161-5p
- hsa-miR-8087

microRNA set: ZNF705A
